GO term: cellular response to immobilization stress
Species: Rattus norvegicus
Database: Gene Ontology annotations
Description: Any process that results in a change in state or activity of a cell (in terms of movement, secretion, enzyme production, gene expression, etc.) as a result of being rendered immobile.
Identifier: GO:0035903
Synonyms: cellular response to immobilisation stress
Parent terms: is a cellular response to stress; is a response to immobilization stress
Aspect: biological process
Evidence codes: IDA direct assay

Genes annotated directly (1):
- Crhbp (corticotropin releasing hormone binding protein): involved in, IDA (occurs in basolateral amygdaloid nuclear complex) PMID:15530648
